Kinase: CAMK2G (calcium/calmodulin dependent protein kinase II gamma)
Organism: Homo sapiens
Source: PTMsigDB
Category: kinase substrate sites from in vitro kinase-to-phosphosite screens

Substrates and sites (167):
- AARSD1: S174
- ABCC1: S800
- ABCF1 (ATP binding cassette subfamily F member 1): S140; T108
- ACIN1: S661
- ACTN4: T69
- AFDN: S424
- AKAP12: S143
- ANKS1A (ankyrin repeat and sterile alpha motif domain containing 1A): S663
- ARFGAP2: S325; S261
- ARFGAP3: S411; S323
- ATP5F1A: S65
- BAG2: S31
- BCLAF1: S196; S215
- BPTF: S1310
- C11orf96: S425
- C1orf226: S258
- C1QBP: S213
- C8orf33: T216
- CAMK2G: T307
- CAMSAP2: S1286; S1002; S437
- CAPRIN1: S307; T306
- CCDC124: S141
- CCDC6: S323; S328
- CCT4: S202
- CDC25C: S38
- CDC42EP1: S343
- CDCA2: S210
- CEP170: S881
- CEP43: S306
- CEP78: S644
- CLINT1: S163
- CNOT12: S1620; S899; S437; S919
- CNPY2 (canopy FGF signaling regulator 2): S178
- COX4I1: S72; S74
- CPS1: S537
- CRIP2: S115
- CSDE1: T761
- CTTN: S11; S282; S322; T323
- CWC27 (CWC27 spliceosome associated cyclophilin): S206
- DBNL: S269
- DFFA: S28
- DHX30: S187
- DHX38: S232
- DLGAP4: S434
- DYNLL1: S14
- EEF1B2: S141
- EEF1D: S86
- EIF2A: S501
- EIF3C (eukaryotic translation initiation factor 3 subunit C): S39
- EIF3G (eukaryotic translation initiation factor 3 subunit G): S189
- EIF4B: S131; T205
- EIF4ENIF1: S803
- EIF5B: S66; S107; S137
- EME1: S87
- EPB41: T859
- EPRS1: S747
- FHL2 (four and a half LIM domains 2): S238
- FXR2: T610
- GCN1: S2657
- GIT1: S592
- GLCCI1: S345
- GOLGA4: S41
- GTF2F1: T156
- H1-10: S2
- HDGFL2: S395; S369
- HEXIM1: S268
- HEXIM2: S51
- HNRNPF (heterogeneous nuclear ribonucleoprotein F): S265; S187
- HNRNPH1: S23
- HNRNPK: S393; S396
- HNRNPM: S579; S489
- HNRNPU: S59
- HSPA4L: S579; S586
- HSPB1: S83; S15
- INF2: S1194
- KIAA1143: S146
- KLC2: S512
- KPNA3: S56
- KRI1 (KRI1 homolog): S93
- KRT18: S305
- LIMA1: S315
- LMO7: S1176; S370; S372
- LRPAP1: S247
- LRRFIP2 (LRR binding FLII interacting protein 2): S18
- LSM14A: S333
- MACF1: S2364
- MAP4: S1073
- MCM2: S139
- MFAP1: S132; S133
- MKI67: T1764
- MYH9: S1943
- NAV1 (neuron navigator 1): S808
- NCAPH: S78
- NELFE: S51
- NHERF1: S290
- NOL4L: S295
- NSFL1C: S192
- NUCKS1: S113
- NUCLEOLIN: S580
- NUFIP2: S655
- P4HB: S427
- PAK4: S41
- PALLD: S479
- PARG: S178
- PDAP1: S60; S176
- PDXDC1: S631
- PEA15: S116
- PHAX: S226
- PIP5K1A: S473
- PJA2 (praja ring finger ubiquitin ligase 2): S253
- PKM: S77; T80
- PLIN3: S136
- PPP1R2: S121
- PRCC: S267; T261
- PRDX2: S112
- PROSER2: T45
- PTGES3: S82
- RAB11FIP1: S500
- RDX: S533
- RECQL4: S27
- RIF1: S1688
- RPL10A (ribosomal protein L10a): S3
- RPL13: S106; S97
- RPL19: S13
- RPL26: S12
- RPL4: S55
- RPS28: S23
- RPS4X: S204
- RTN3: S204
- SEC16A: S1149; T1147
- SERBP1: S391; S394; S243
- SF3B2: S307
- SH3PXD2A: S845
- SLK: T1202
- SNRNP70: S410
- SNRPE: S89
- SNU13: S118; S122
- SNX6: S316
- SPEN: S1268
- SRSF1: S182
- SUGP1: S326
- SURF2: S183; T184
- SVIL: S488; S542
- SYNE2: S2781
- SYNPO: S19
- TBC1D4: S588
- TJP1 (tight junction protein 1): S1031
- TKT (transketolase): S439
- TMEM237: S41
- TMSB10 (thymosin beta 10): S12
- TNS1: S621
- TOMM34: S45
- TPI1: S97; S198
- UBR5: S327
- VCP: S3; S7
- VIM: S459
- VIPAS39: T21
- WASHC2A: S1032
- WASHC2C (WASH complex subunit 2C): S975; S976
- XRCC6: S477
- YAP1: S109; T110
- YBX1: S165; S167
- YBX3: S369; S203; S204
- YWHAB: S232
- YWHAE: S233
- ZNF593: S98
- ZRANB2: S153; S188
